GO term: response to antipsychotic drug
Species: Mus musculus
Database: Gene Ontology annotations
Description: Any process that results in a change in state or activity of a cell or an organism (in terms of movement, secretion, enzyme production, gene expression, etc.) as a result of an antipsychotic drug stimulus. Antipsychotic drugs are agents that control agitated psychotic behaviour, alleviate acute psychotic states, reduce psychotic symptoms, and exert a quieting effect.
Identifier: GO:0097332
Parent terms: is a response to chemical
Aspect: biological process
Evidence codes: IEA electronic annotation

Genes annotated directly (2):
- Prkar2b (protein kinase, cAMP dependent regulatory, type II beta): involved in, IEA
- Sod1 (superoxide dismutase 1, soluble): involved in, IEA
